# mRNA N1-methyladenosine dioxygenase activity

Organism: Sus scrofa
Source: Gene Ontology annotations
Aspect: molecular function
Evidence codes: IEA electronic annotation

Catalysis of the oxidative demethylation of N1-methyladenosine RNA, with concomitant decarboxylation of 2-oxoglutarate and releases oxidized methyl group on N1-methyladenosine as formaldehyde.

Genes annotated directly (1):
- ALKBH3 (alkB homolog 3, alpha-ketoglutarate dependent dioxygenase): enables, IEA

Identifier: GO:1990930
Parent terms: is a oxidative RNA demethylase activity
